# aortic valve disease

Organism: Mus musculus
Source: Alliance of Genome Resources disease annotations
Evidence codes: TAS traceable author statement

A heart valve disease that is located in the aortic valve.

Associated genes (6):
- Eln (elastin): implicated, TAS (Eln<tm1Dyl>) PMID:22265892
- Nos3 (nitric oxide synthase 3, endothelial cell): implicated, TAS (Nos3<tm1Unc>) PMID:10821808
- Egfr (epidermal growth factor receptor): implicated, TAS (Egfr<wa2>) PMID:10700187; TAS (Egfr<wa2>) PMID:25997932
- Hey2 (hairy/enhancer-of-split related with YRPW motif 2): implicated, TAS (Hey2<tm1Kkb>) PMID:23288164
- Adamts19 (ADAM metallopeptidase with thrombospondin type 1 motif 19): implicated, TAS (Adamts19<tm4a(EUCOMM)Wtsi>) PMID:31844321; TAS (Adamts19<tm4b(EUCOMM)Wtsi>) PMID:31844321
- Rbpj (recombination signal binding protein for immunoglobulin kappa J region): implicated, TAS (Rbpj<tm1Kyo>) PMID:21493891

Further genes annotated to more specific terms (202):
Hmox1, Calm3, BC051665, Myh7, Actb, Acta1, Myh13, Limk2, Stim2, Ogt, Casp3, Meis2, Trmt5, Fhl1, Myoz2, Cacna1c, Tnnc1, Myh6, Flnc, Acte1, Sco2, Actc1, Fto, Slc25a4, Fzd9,
Ndufa7, Myo6, Nexn, Clip2, Bambi, Fzd3, Robo4, Adgrl4, Dnajc30, Prkag2, Jarid2, Sco1, Mir210, Myl3, Elac2, Cacnb2, Mypn, Rfc5, Notch1, Fads2, Cox6b1, Ahr, Xirp1, Lgals3, Ptpn1,
Orai1, Mmp9, Rfc2, Ttn, Myh3, Bud23, Il6, Cyp1a1, Vwf, Gata5, Exoc5, Src, Corin, Igf1, Igf1r, Map3k7, Ccn2, Myh15, Tnf, Cd40lg, Sp7, Lat2, Capn2, Sdhd, Myh1,
Fnip1, Csl, Ace2, Lamp2, Myl10, Acad9, Cox6b2, Adrb1, Pepd, Actg1, Ankrd1, Egr1, Nppa, Pkd1, Ctsj, Kras, Ncf1, Edn1, Lztr1, Actrt1, Mtpn, Myl2, Nfatc1, Lox, Orai3,
Myh2, Actrt2, Actl7b, Coa6, Dsp, Ace, Myh4, Cts8, Eif4h, Icam1, Nmnat2, Esr2, Cyp2e1, Actrt3, Nras, Mybpc3, Gtf2i, Apob, Ctsl, Fhod3, Slc25a31, Orai2, Wdr1, Cma1, Ucn,
Erbb2, Mmp2, Tpm1, Jph2, Cs, Cyp4f16, Map1lc3a, Mylpf, Actl7a, Tnni3, Stim1, Gtpbp3, Becn1, Ephx2, Bcl2, Nsun5, Casq2, Lmna, Myl7, Tnnt2, Mmp1b, Csrp3, Eno3, Pln, Cyp4f37,
Retn, Agt, Alpk3, Myl9, Rcc1l, Dlg4, Vdr, Timp2, Ppp3cb, Cav1, Adm, Ptpn11, Nkx2-5, Myh8, Mir451a, Nop2, Ndufs2, Tnfrsf11b, Cox15, Baz1b, Ighe, Actl9, Mbl2, Ctf1, b2b370Clo,
Coa5, Cyp1b1, Gtf2ird1, Vcl, Ctsm, Cyp4f15, Klhl41, Klhl24, Smad6, Cd36, Pth, Limk1, Slc25a5, Nppb, Mmp1a, Tcap, Hspd1, Cts3, Myh7b, Dnmt1, Enpp1, Nppc, Trim63, Htr2b, Cav3,
Hras, Fkbp6

Identifier: DOID:62
Synonyms: aortic heart disease; aortic valve disorder; aortic valvular heart disease; aortic valvular heart disorder
Parent terms: is a heart valve disease; is a aortic disease
Child terms with annotated genes: bicuspid aortic valve disease (11); aortic valve stenosis (194); aortic valve insufficiency (2)
